Growth abnormality
Homo sapiens, Enrichr library DisGeNET

Set type: genes associated with a disease
Resource: https://www.disgenet.org

Genes (37):
HGD LRP5 MT-TL1 HGSNAT CYP21A2 MT-TK AR DBT MT-TW ACAN COL2A1 CTNS MT-ND5 MT-TS2 MT-TC MT-CO3 BCKDHA GNS KCNH1 SGSH MT-CYB ELANE MT-TV BCKDHB COL1A1
MT-TS1 UPF3B MT-CO2 MT-TF KCNJ2 PDGFRB MGP MT-ND6 MT-TQ MT-ND1 MT-CO1 FGFR2
